Gene list: regulation of protein binding (GO:0043393)
Species: Drosophila melanogaster
Database: FlyEnrichr library GO Biological Process GeneRIF Predicted zscore
Set type: genes predicted for the term from their co-expression with genes already linked to it

Genes (80):
unc-13, hiw, crb, Cow, Or65a, tutl, mon2, Spt5, Sp1, Nmdar1, Sema2b, emc, ss, Fur1, Syx1A, Snmp1, alpha-Spec, B-H1, unc79, 14-3-3zeta, Khc-73, Ca-alpha1D, GluClalpha, Gfrl, ssx,
Ir25a, Pi4KIIIalpha, beta-Spec, boss, rut, Or47b, DopEcR, AP-2alpha, sca, hppy, Pka-C1, unc80, EndoA, na, syd, Appl, Ada2a, Dab, Sh, Cadps, Vav, 2mit, qvr, NaCP60E, wnd,
Actbeta, Lar, siz, trio, sli, Mmp2, Dop1R2, psq, sdt, Fife, Syn, Or42b, Syt1, pan, bchs, Orco, Piezo, slo, flfl, lap, oc, dac, Dscam2, Ir84a, Schip1,
Rbp, Or92a, RhoGAP100F, Zyx, toy
